Disease: Methylmalonic acidemia with homocystinuria, type cblC
Species: Homo sapiens
Database: Orphanet rare diseases and associated genes
Description: cblC type methylmalonic acidemia with homocystinuria is a form of methylmalonic acidemia with homocystinuria, an inborn error of vitamin B12 (cobalamin) metabolism characterized by megaloblastic anemia, lethargy, failure to thrive, developmental delay, intellectual deficit and seizures.
Identifier: ORPHA:79282
Parent terms: is a Methylmalonic acidemia with homocystinuria; is a Rare hereditary metabolic disease with peripheral neuropathy; is a Genetic hemolytic uremic syndrome; is a Rare disorder with progressive generalized retinal disorder as a major feature; is a Hemolytic uremic syndrome

Associated genes (1):
- MMACHC (metabolism of cobalamin associated C): disease-causing germline mutation(s), PMID:16311595 PMID:21497120
